# cell projection morphogenesis

Organism: Rattus norvegicus
Source: Gene Ontology annotations
Aspect: biological process
Further genes annotated only to more specific terms: 554
Evidence codes: ISS sequence or structural similarity

The process in which the anatomical structures of a cell projection are generated and organized.

Genes annotated directly (1):
- Pacsin2 (protein kinase C and casein kinase substrate in neurons 2): involved in, ISS

Identifier: GO:0048858
Parent terms: is a anatomical structure morphogenesis; is a cell projection organization; part of cell morphogenesis
Child terms with annotated genes: glial cell projection elongation (4); plasma membrane bounded cell projection morphogenesis (550)
